Organism: Homo sapiens
Source: DisGeNET, all sources
Class: Neoplastic Process

Score 0.1 to 0.3 (24):
MUTYH MLH1 PIK3CA POLD1 BMPR1A MSH6 MSH2 POLE RNF43 AKT1 APC MSH3 PTEN SDHB SDHC SDHD AXIN2 KEAP1 SEC23B CHEK2 DICER1 GREM1 FBXO11 KLLN

Score below 0.1, mostly text-mined (75):
PTGS2, IGF1, BRAF, EPHX1, IGFBP3, GSTM1, KRAS, PPARG, MIR338, NAT1, NAT2, ADH1C, AHR, ALDH2, ALOX5, ATM, BCL2, BMP4, CALR, RUNX3, CRP, CYP1A1, CYP1A2, DNMT1, TYMP,
EIF4E, ENG, ESR2, FAP, FBLN1, GH1, GSTA1, GSTM2, GSTP1, GSTT1, HFE, HGF, IGF1R, CXCL8, IL10, IL13, MT-CO1, MTHFR, MUC5AC, MUC6, NTHL1, NTS, PAK1, PMS2, PTGIS,
PTGS1, SFRP2, SLC7A2, SLC10A2, TRIM21, TERT, TLR4, TNF, TP53, XRCC1, PROM1, DCLK1, SCO2, AKR1A1, POSTN, BBC3, HPGDS, SGSM3, TLR9, TRPM7, STK31, SETD7, ACSS1, HPP1, MNS16A

Disease: Polyp of large intestine
UMLS: C0949059
